Relations of Homo sapiens NOG in curated interaction databases, through Pathway Commons

NOG interacts with AMER1 (BioGRID) [PMID 33961781]; APLP2 (BioGRID) [PMID 33961781]; ASCC2 (BioGRID) [PMID 33961781]; ASCC3 (BioGRID) [PMID 33961781]; BMP2 (IntAct/HPRD) [PMID 10657699, 19804412]; BMP4 (HPRD) [PMID 10657699]; BMP5 (HPRD) [PMID 11580864]; BMP7 (BIND/IntAct/BioGRID/HPRD) [PMID 8570652, 12478285]; BRD2 (BioGRID) [PMID 33961781]; CALR (BioGRID) [PMID 33961781]; CEBPZ (BioGRID) [PMID 33961781]; CENPB (BioGRID) [PMID 33961781]; CSPG5 (BioGRID) [PMID 33961781]; DICER1 (BioGRID) [PMID 33961781]; FARP2 (BioGRID) [PMID 33961781]; GDF5 (IntAct) [PMID 16127465]; GPC3 (BioGRID) [PMID 33961781]; HTRA1 (BioGRID) [PMID 33961781]; ITIH2 (BioGRID) [PMID 33961781]; KBTBD6 (BioGRID) [PMID 33961781]; KBTBD7 (BioGRID) [PMID 33961781]; KLHL13 (BioGRID) [PMID 33961781]; KLHL9 (BioGRID) [PMID 33961781]; LARP1B (BioGRID) [PMID 33961781]; MRPS16 (BioGRID) [PMID 33961781].
NOG interacts with MYC (BIND) [PMID 12808131]; NAP1L3 (BioGRID) [PMID 33961781]; NOC2L (BioGRID) [PMID 33961781]; PDCD11 (BioGRID) [PMID 33961781]; PNN (BioGRID) [PMID 33961781]; QTRT1 (BioGRID) [PMID 33961781]; RPS13 (BioGRID) [PMID 33961781]; RPS16 (BioGRID) [PMID 33961781]; SRRM2 (BioGRID) [PMID 33961781]; SULF1 (BioGRID) [PMID 33961781]; TCAF2 (BioGRID) [PMID 33961781]; TOR3A (BioGRID) [PMID 33961781]; TRIP4 (BioGRID) [PMID 33961781]; TRMT1L (BioGRID) [PMID 33961781]; UBR2 (BioGRID) [PMID 33961781]; UBTF (BioGRID) [PMID 33961781]; VGF (BioGRID) [PMID 33961781]; VWDE (BioGRID) [PMID 33961781]; ZCCHC3 (BioGRID) [PMID 33961781]; ZNF22 (BioGRID) [PMID 33961781].